hsa-miR-93-5p
Homo sapiens, ENCORI (starBase), predicted sites supported by Argonaute CLIP-seq

Targets (2589):
KIF14, GPR107, MRPL19, ZNF516, PDK3, STK35, ZNF107, RFFL, RPN1, HIF1A, MAT2B, SRGAP1, NDRG4, PRRX1, MBNL3, TENT5A, DMD, MIOS, SLC5A3, COMMD3, PAPOLG, THRA, FAM107A, ST6GAL1, CDC45,
ZNF70, ZRANB1, CDCA4, ANKRD40, EPRS1, YPEL2, CNOT4, PTBP1, S1PR3, MMP3, ATP6V0B, ZNF134, TSPYL1, ARPP19, AMPD3, KIF11, SAFB2, SWI5, CLPX, ANO6, MRPS25, ZBTB4, ABHD2, SH3PXD2A, NT5DC3,
TXLNA, KMT5B, PNP, SHTN1, PITX1, CDKN1A, DUSP6, KIAA0930, FOXF2, RPL27A, CLASP1, WDR82, DOCK4, NIN, NEK8, CAPN15, SOX4, TENT5C, WDR33, TMEM100, SPIN4, TVP23B, PRPF40A, MOB1B, EIF4G2,
NCR3LG1, GNAI1, MYO5A, TGFBRAP1, PRPF4, YAP1, TGOLN2, TRIM13, C3orf52, PIAS2, VTA1, SLC38A1, SLMAP, PERP, ADD1, ZNF652, NIPAL1, SPARC, GCNT2, STX6, IGFBP5, NFIC, PYURF, FGFR1, RP2,
FBXO28, MAF1, TMEM68, CORO1C, JMY, SCAMP2, TARBP1, CXCL8, ADAMTS5, ZNF780A, EPHA7, DHTKD1, ZNF503, CDC123, MORF4L2, SLC38A2, PSAT1, PECAM1, LIMD1, SATB2, PCDHA9, PSME3IP1, CALCOCO2, TANC1, PTBP3,
PRKCH, PLEKHB2, PPP1CB, NTM, NSD1, TRIAP1, PAICS, CHIC1, BTF3, FEM1C, MCC, SDCBP, RAB1A, KBTBD8, RBFOX2, FN1, SFMBT1, ZFYVE16, SAMD10, CSNK1G3, ELK3, CABLES1, SLC17A5, TCF4, RAB35,
ZFP91, AL163636.1, NPHP3, RUNX3, CAMK2D, RCE1, PCNP, CCN2, CLDN11, DPY19L4, POFUT1, ARHGAP12, PRCP, SMAD6, THAP1, ENO2, LYPD6, CD274, MATCAP2, TBC1D8, SEMA4B, NUCB1, TFPI2, SIN3B, SSR2,
FBXO31, KLHL15, PDCD6-AHRR, GK, TRNP1, IFNAR1, CHML, PLD1, SNX30, CYB5R5, PTPDC1, OTX1, BTBD1, SEC16A, OTUD4, UBE2D3, EGFR, MTMR2, ACSL4, H2AZ2, NUDT3, RPS6KA5, SDHAF2, PLEKHA8, LZIC,
COPS8, PATL1, HMGN4, CSRNP1, KCNE4, GRHL2, DCTN6, USP21, LXN, UBE2Z, DNM1L, OXA1L, POMT2, WDR43, KCNK1, PRKAG2, TBC1D2, RSF1, OLIG1, RASSF5, ZFYVE26, IPMK, XRCC2, CAMTA1, FAM3C,
TMT1A, ZNF207, SLC35A1, CPNE1, DPYSL2, ITGA4, E2F2, DMWD, DPP8, KCTD20, CEP120, DYRK1A, NPLOC4, RASL11B, F2R, ATL3, TM9SF3, SEPTIN11, MIS12, MMP2, C6orf141, NUP98, ARL13B, CHURC1, MRPS10,
KHDRBS1, SMC5, FXR1, PRMT2IP, PREX2, SPTLC2, ZNF621, DDI2, HAPSTR1, ZHX2, RRAGD, DFFA, TBC1D15, PCDHA2, E2F1, ZNF202, LAGE3, UEVLD, STAM2, RAP2C, NPC1, DIP2C, ARMH3, ITPRIPL2, TSPAN13,
NIBAN2, CDC37L1, SELENOI, C3orf38, EDEM1, CEP44, PGP, PMP22, AFG2A, ANKRD34A, TOLLIP, TIA1, XRRA1, PURB, FASTKD3, SLC25A13, OCIAD1, AASDHPPT, FADS1, ZNF624, DUSP2, DCTN5, MDFIC, UNK, CHRAC1,
KIF13A, PRRT3, PFN2, PHF3, ARSB, INHBE, CCSAP, KPNA2, KIF1A, C9orf40, SLAIN2, YY1, AP001931.2, LINGO1, PRP4K, SLC7A6, SETD2, VLDLR, RNPS1, FOXRED2, PTPN4, PRR15, ZNF770, PCBP2, REV3L,
PRKAB2, KLHL2, SYT17, UTP23, MDM4, LIN7C, RICTOR, NRARP, GAN, BTG3, MIDN, VPS13D, CNOT8, EIF5, TMEM64, RNH1, SLC16A6, HMGB3, UBE3C, R3HDM1, AKR7A2, SRSF12, TIMMDC1, SAP30BP, CCDC14,
GABPB1, CHD1, GATA6, PLS1, SLC39A14, MAFG, ERO1A, MED7, DDIAS, MEX3C, RUNDC1, BACH1, CBL, TRIM3, ZNF827, ATG2B, ASF1A, ACADSB, ZNF680, PIGM, MRTFB, TBX3, TTLL5, ABHD5, ZFPM2,
AP001273.2, LANCL2, AGTPBP1, DORIP1, YES1, MAPK9, RABGAP1, ZNF367, CLIP4, RHOA, ATXN7, EID2B, PDK1, POLQ, PAQR5, AFF3, CELF2, ACADM, TNFRSF1B, WDR1, TET3, RAB5B, ATG12, MAN1A2, DEDD,
RNF145, ZCCHC2, FMNL2, TCF3, SCML2, DBN1, LUC7L3, FERMT2, SLTM, GNPDA2, COMMD6, PRKDC, USP30, PDIA3, ZNF217, MEX3D, DERL1, CKAP2, SDE2, NUP214, PAN3, MTERF4, BTBD10, EEIG1, RSL24D1,
RASA1, XIAP, RNASEL, PTPRB, ZDHHC17, TRAPPC10, TGFB1I1, DSEL, CYP20A1, CD69, MACROH2A2, FASTK, ARHGAP42, KIF5A, CYLD, ABHD14B, PDHX, BTG1, PUM2, LAMC1, ANKRD33B, PIP4K2C, H3C2, DIDO1, EPDR1,
IFIT5, SLC9D1, RBM34, GBF1, GPR156, NUP42, HECTD2, SREK1, LDLRAP1, ZDHHC20, ADAM10, HELZ2, DMXL1, ZBTB20, ZNF385A, PPP6R1, CTSS, FEM1B, CBR4, TSG101, NEU3, DENND10, FURIN, BUD23, PBK,
SH3BP5, ADGRD1, DYNC1LI2, GPD2, WIZ, MACIR, PCDHAC1, CROT, FOXC1, MAPK4, PKD2, MTHFD1L, SESN3, GJA1, HYAL3, ACBD5, PCDHA10, TRIM71, UBA52, ROCK2, LONP2, INIP, MLXIP, CSNK2A1, WDR26,
LAMP1, JOSD1, RAB11FIP4, SASH1, DICER1, GPCPD1, PTPRF, TIPARP, KMT2E, RORA, PAM, MAST2, TIMP2, CDC42BPA, ABTB1, GOLPH3, BECN1, SLC39A9, ZFP36L2, TMEM243, SGPL1, NCOA5, MPHOSPH8, COL4A2, SLC2A4RG,
SIRT3, WNK3, ZNF484, USP28, KLHL36, LAPTM4B, TANK, MANBA, YTHDF1, NR5A2, SFRP1, CEMIP, FLOT2, NIPA1, UGP2, EEF2, PDE7A, C19orf47, NAA50, ZNF417, TRIM36, HP1BP3, CREB3L2, PELI1, SNRPN,
ATP2B1, SREBF1, MAP3K2, DNM3, PDZD8, BUB1, NKIRAS2, HOXD13, SAMTOR, MBNL1, SMAD5, FBLIM1, ANLN, FOLR1, KMT2B, XPNPEP3, FOXN3, TUBD1, KAT6A, EMCN, GAB1, NABP1, RLIM, LTV1, ZNF717,
LCLAT1, KLF3, EFCAB14, COX20, FBXO21, OTUD1, DENND4A, CAMK2N2, FBXW11, RFC1, TMED8, IGFBP3, SLC40A1, NPNT, DOCK5, LPXN, STK24, SMAD7, FAM91A1, SENP5, UBXN4, B2M, EPM2AIP1, STK38, AAMP,
FCF1, SVIL, ARHGEF3, MED13L, KIRREL1, FZD2, MTCL2, ZNF791, SERTAD2, SRCIN1, AL035461.3, HECA, PHIP, ATP6V1B2, MSTO1, SLC71A1, DUSP3, ZMPSTE24, ADAMTS1, CCNF, TMX3, TAGAP, BCL2L11, PLXNA2, MSL2,
AHNAK, PTGFRN, NAA30, SYNM, AREL1, ULK1, USP12, ZC3H12C, SV2A, ATP8B1, IKBIP, TSC22D1, STARD3NL, SLC67A2, FRMD4A, FOXO1, CDIN1, GOSR1, PLEKHA1, ZBTB34, RSRC2, VMA21, URI1, NCK2, TSPAN12,
MED13, TMEM267, TMBIM6, ZNF106, TRIB3, AHRR, MMRN2, USP46, RIMS1, THRB, FOXJ2, TXNDC12, SLC2A13, RORC, BID, SEPTIN8, DUSP22, NMD3, BRMS1L, CHAF1A, PGM2L1, RAF1, MIER1, MFAP3L, PLXND1,
NR4A3, TPRG1L, ZNF800, PPIB, LEPROTL1, TGFBI, CEBPD, EGLN3, C2CD2, DNAJC5, BAZ2A, PTP4A2, TERF2IP, TTPAL, NUP107, HAUS8, ARID4B, CBX2, IKBKB, KIF20A, PCDHA11, FCHSD2, ACVR1B, SFXN2, SRSF2,
RAP2A, CRCP, RPS6KA4, TSC1, LAMP2, NCKAP5, GPN3, USP31, MSMO1, WDR37, G2E3, ITFG1, DCUN1D3, MRGBP, AP1S1, SRSF11, GINM1, RCCD1, KATNAL1, MYO1E, MAPRE2, ST3GAL1, CD46, ALG13, ASB7,
RAD51AP1, FAS, RGS5, RAB11A, UHRF2, LAMTOR1, RC3H2, CALM1, PAPOLA, UBE2B, SH3BP4, PRRG4, PLXDC2, EDA2R, RANBP2, RASA2, FZD7, SMC1A, STARD4, TNKS2, AAK1, CERCAM, CHD9, MTMR9, IRF1,
U2SURP, APLN, SRXN1, ZNRF2, TSC22D2, ZBTB47, CAPZA2, KDM6B, PDK4, PPM1L, PPP6R2, MKNK2, LPGAT1, KBTBD2, RNMT, CA12, KIF3B, PEX19, ITGB8, TBC1D17, GARS1, ZFYVE21, PGM2, ARIH2, PBX3,
NRBF2, USP42, GPR157, BTAF1, MTMR3, PPP1R9A, ZC3H14, MRI1, CTSB, SPATS2, CIAPIN1, FOXA1, UBXN7, CYBRD1, CNOT6L, NUCKS1, MYO19, DGKQ, PDPR, CDK8, WDFY2, YTHDF3, PDGFB, CYB561D1, PCDHA12,
CCNI, UBE2Q2, TRPM7, ALDH1A3, SLC35A5, KLHL21, PKMYT1, DARS1, AQP3, MED17, SGTB, PRKACB, MAP3K5, MRPL43, ADO, SPECC1L, PCID2, RASGEF1A, CNEP1R1, EIF4G3, NLK, GPR137B, BHLHE41, NUP205, THEM4,
SRSF10, PRKAA1, TMEM70, FAM110B, UBN2, NUS1, ONECUT2, HNRNPH2, E2F6, SENP1, S100A11, PCMTD1, HTD2, ANKRD29, L1CAM, STC1, F11R, PDCD10, CPPED1, PCDHA13, DSP, TAF5L, MACF1, C6orf62, RNF141,
BCL11B, PPP1R12B, PTAR1, VPS13C, RETREG3, F2RL1, RAPGEF1, PLSCR4, MARCHF7, DENND1A, TFPI, AP3D1, UBE2E2, SYNCRIP, RAI14, GRAMD1A, NCEH1, ATP6V1G1, PRCC, ZBTB37, IL17RD, FKBP14, SYNPO2, SAMD12, NUBP1,
ZNF141, SHCBP1, RAD23B, SYNJ2BP, TMEM138, TLE1, PON2, CRYBG3, DHDDS, DDX17, SERBP1, SOWAHC, CCNJ, NPEPL1, NUP50, PLEKHA3, FUBP1, DAZAP2, SLC4A7, ZFP36L1, GXYLT1, GTPBP2, TIPRL, QSOX2, MCFD2,
C11orf58, ARF6, RBBP7, COQ10B, CCDC93, GPATCH2L, HK1, DSTYK, CPS1, PLXNA1, TNPO1, BTG2, DIP2B, RNF128, TAF7, OSTM1, FAM222B, MAL2, PTPN3, PLCB1, ZNF200, RGS2, NUP160, USP25, KIF5B,
SLC30A1, PHC3, CCP110, LRP12, CNNM4, VKORC1L1, ZNF3, GBP3, FAM219B, DDAH1, MED12L, ZNF180, ENAH, MGAT4A, GUCY1A1, PFKFB3, ZFHX3, SLC36A1, ARHGAP5, LIF, DYM, RNPC3, LARP4B, CTNNA1, MYCBP,
EXTL3, KDM5B, ABI2, ARHGAP18, SLC12A2, MKLN1, DOCK9, FOXK1, SHPK, RUFY1, UBE2W, PRICKLE2, ELOVL6, MARK1, ERLIN2, ARF5, OPALIN, SLK, SURF4, TMEM50B, TET1, OIP5, E2F5, COG3, FRYL,
TRIOBP, CTSF, LHFPL2, ARL8A, PAWR, GNB4, GMEB1, CHRM2, SLC60A2, PANK2, ATRAID, COX11, PIGK, ARHGAP29, WASF3, SGMS1, GIMAP8, NRBP1, ANKIB1, GNB1, CIT, NUAK1, RELL1, CCDC50, ALG2,
HK2, JAM3, RAB8B, ACTR2, LONRF2, GGT7, ENSA, FAM168A, RSRP1, AGPAT3, TBL1X, NBEA, RNF149, PTK2, EXOSC3, PHAF1, LDLRAD3, SOX12, SPOPL, SOCS6, WFS1, CYB5B, PDGFRA, AXL, CSNK1A1,
GID4, MYO5C, SLC8A1, DEPDC1, SAR1B, AGFG1, MTPN, PPP4R1, PCDHA6, PHTF2, PPARD, ANKRD1, ZNF704, CEACAM1, HSPA8, GLO1, NID1, PTK2B, NCKAP1, ZNF236, RNF150, C2orf69, ALPK3, WEE1, MKI67,
EZH2, KCNJ8, LRRTM2, DNPH1, TMOD2, FITM2, EIF2S1, WNT5A, MTMR12, RAB12, SLC25A36, NPAS2, NUP58, ERAP1, RPL17-C18orf32, SALL1, TAX1BP1, SRSF1, C6orf120, INPPL1, ACOX1, OTULIN, IP6K1, UGDH, PRKX,
ZNF264, RAB18, ATP2A2, FKBP1A, BCL2L2, POLR2F, METTL14, SCCPDH, SEC22C, CASP7, ATXN1L, CAVIN2, NR2C1, PPP1CC, APPL1, KAZN, VASH1, GPR137C, ZNF320, CCNE2, CRLS1, PDE4A, AP5S1, ZFP82, PCDHAC2,
ZNF625, RGMB, PRXL2A, IRX3, BMAL2, ERC1, CDC23, FAM199X, CAV1, TATDN2, DENND5A, HAUS2, SH3GL3, SUMO2, SYT16, ST6GALNAC3, SEC14L1, RBL1, VRK1, SUDS3, RABEP1, MTPAP, PHACTR2, OLA1, MAPK1IP1L,
SEMA6A, SLC7A2, PGAP1, PIK3C2A, PIP4K2A, SLC41A1, CSRNP3, PRRG1, UBL4A, FOXK2, CDK17, KANK2, KMT2D, LMAN1, CBX8, NRAS, CDS2, EIF4E2, MAT2A, EMC10, HEG1, ZBTB14, ZBTB8A, HSD17B7, PRKACA,
TTC9, KIAA1143, ZNF614, KIAA1958, CMTM4, ARL4A, GCC2, NAP1L5, CDYL2, AMMECR1, HOXB3, HOOK3, NBL1, ANKH, FAM13B, PCDHA1, YWHAZ, CERK, CCNT1, CEBPB, RAB3B, TEDC2, AQP4, FOXG1, SDC2,
SEMA4C, RBSN, SIKE1, PNMA8A, CHTOP, SS18L1, GPBP1, TUSC2, M6PR, GNAS, SUGP2, VEGFA, PTPN1, SPAG9, IQSEC2, NFATC2IP, KLC1, CLDND1, CCND1, UNG, ARLN, VPS26A, MSANTD4, HCCS, MFF,
PDCD1LG2, SCAF8, CAB39, APBB2, IL6ST, RCOR1, ZFHX4, LUZP1, ZBTB7A, PSD, DNAJB6, CUL3, OXSR1, KLHL20, SLC39A10, PEX5, SMURF1, PANX1, DDX6, TMEM106B, MCL1, OSBPL10, GLRX, SQSTM1, SLC16A9,
EZH1, CBX1, PIK3R1, TBC1D9, BSCL2, CACUL1, ZNF318, FOSL1, RSU1, ALPP, MARS1, SLC2A4, ERGIC2, EFNB1, LIMA1, CD109, ESR1, CREBRF, PTEN, MFN1, FOXF1, HDGF, GATD1, FICD, SPRING1,
AMD1, FBXO10, EGR3, WDR36, MICU3, PCDHA5, SCARA5, HNRNPUL2-BSCL2, CASP3, PIKFYVE, TRAPPC14, UNC93B1, DDHD2, IDS, CMTR2, CCDC71L, BCL2L1, PPP3R1, IFNGR1, SLC25A43, PKD1, ETV1, POU3F2, SPTLC1, ATPAF1,
USF3, BTN3A1, ZDHHC21, NBEAL1, ACER3, SPATA7, FRAT2, TMEM245, LAMP3, DCAF8, ANKRA2, RPS6KA2, KDM2A, RAB11FIP1, FZD4, TNFRSF10B, PPP1R21, SMARCA5, HIC2, RB1, PLPP1, STAT3, PXK, PLEKHB1, C5orf24,
GIPC2, FOXP4, NR2C2, IRF9, MAGEF1, LSM12, MAP3K3, NAMPT, METAP1, CIB2, TMF1, ZCCHC14, PPM1G, FZD3, RPP14, RTCA, RERE, PTPRD, FCMR, PABIR2, BTBD7, IFRD2, TENT5B, FBH1, TLN2,
SLF2, SLC50A1, MAP3K1, FNDC3B, AC026464.6, KIAA0513, HMGB1, AFF4, TMEM25, ZNF638, TOPORS, EIF4EBP2, TSPAN14, HMGA2, ZNF496, KTI12, DYRK2, S1PR1, AC012184.2, SEC62, LRRC20, SPRED1, ZNF383, ZNF566, MBNL2,
SEC23A, MAP9, RAMAC, MARCHF8, HERC1, BCAT1, RUNX1, TRIP10, PROX1, WWP2, RNF216, TRIP11, CBFB, SET, ARRDC1, PDF, TSPAN9, GNA12, ZNFX1, DSN1, KTN1, HTR2A, TANC2, ANO5, PDS5A,
EP300, CPEB3, MAPRE3, GRB10, SIK2, CYTIP, MCF2L, ZBTB43, RNASE4, SLC17A7, VANGL1, RAPGEF5, CDC73, SGMS2, CTCF, AL135905.2, TAOK1, ZNF776, RAB4A, CIC, NFIB, IGF1R, LEPROT, MOB3A, ZNF292,
OSBPL8, CHD6, ZYG11B, ZNF260, HNRNPU, TWF1, TMEM9B, OAS2, STARD10, FAM169A, ANKRD13C, SULF2, TLCD4, THBD, ITCH, REST, PSD3, FRS2, F3, PDZD11, MYCL, AHCTF1, RAD21, GPR37, DDX19A,
COL1A1, CAPRIN2, ARMC8, GIGYF1, SKI, PRXL2C, CPSF6, SEPTIN9, MYADM, AKAP9, NTN4, NECTIN4, TEAD1, TRRAP, FGD4, ZFYVE9, NOL4L, API5, MAP4K3, COG8, SNX25, BZW1, CYP26B1, MAPK1, RSL1D1,
DNAJB9, UBR3, SLC43A3, ASB1, MRRF, RBM12, PCNX1, STK11, SNX9, LYSMD1, BAMBI, FBXL3, TOMM20, CANX, SLC25A44, PCDHA7, GRPEL1, ATP1B3, RPL15, YWHAQ, PAX6, LARP1, CHD5, LRP1, ARL5A,
RPL22, SIK3, GNG12, CCDC86, ZWINT, WASF2, ARID4A, ARMCX1, APP, SEPTIN2, SSH1, YME1L1, PLAGL2, GPATCH2, GNL3L, ATG16L1, ABL2, ADAT2, AEN, PDGFC, C12orf75, USP16, LIMCH1, NXPE3, QKI,
FAM3A, AKAP11, PTPN12, JUNB, DMRTA2, LDLR, SAR1A, B4GAT1, SUSD6, TRIM22, SSX2IP, PARP14, HIPK3, RIMS4, TXNIP, TNFRSF10D, FOXJ3, GKAP1, LYRM2, TACC1, CCNT2, ZKSCAN5, RAP1B, ATAD2, GEN1,
NAA40, IPCEF1, SIRPA, ARL1, ZNF473, SMG7, GAP43, RNASEH2B, TAF4B, PEX5L, FAM117A, ZBTB5, ZNF444, SASH3, NUP62, RCAN3, SYAP1, ORMDL3, SP4, ABT1, TNFAIP1, TSC22D3, SLC11A2, SESN2, CRYBG1,
MIDEAS, MTFMT, SLC29A2, PACS1, BCL7B, DCP2, UBXN2A, IQGAP2, PTGES3, ITPKB, NPAT, TIGAR, SYK, PTGER4, RND3, MEGF9, POGK, TIMM10B, AFP, MGST1, CELSR2, NSD2, ATP2B4, NOTCH2, MRPL17,
ZDHHC1, ZC3H6, DENND11, CD164, CX3CL1, SEC11A, MRPL24, LAPTM4A, ARF1, TIMM17A, KIAA0232, FBLN1, PDE4DIP, NRIP1, FBXO9, COQ7, ITPR2, HTRA2, CHSY1, SPTBN1, TM2D2, GABRA4, AL121758.1, RRP15, CADM2,
BRD1, NUP210, AP1S2, ACIN1, AP1S3, JRK, IDH1, PLEKHO2, RNF215, CSF1, ATF2, BMPR2, NPM1, ZNF823, AGFG2, AZIN1, STXBP5, RAB5C, SLC35F1, GOLPH3L, MVK, PPM1A, FBN2, SHMT2, FNDC3A,
PLPP3, CDC25A, CEP43, VHL, ATP11A, CLSTN1, DCBLD2, PPARA, GULP1, ANKRD11, HMGA1, L2HGDH, UBR1, ENTPD5, PCDHA8, SNTB2, PPP2CA, FHIP2B, PPP3CA, SOCS4, ARL6IP5, SMAD4, CASP8, SSU72, ADAR,
FNBP1L, GDF11, CMPK1, CDC42SE1, ECE1, STRN3, KLF7, UBE2V2, SYNGR3, SLC7A11, SMARCC1, MARCKS, ARL4C, CLOCK, SLC10A7, ADIPOR1, CRIM1, GRK3, MECP2, UNKL, EIF5B, SUCO, FASTKD2, ZKSCAN8, NAPEPLD,
RSBN1, SNX17, RBM12B, CASP2, SMAD3, BET1, LIMK1, GIT2, METTL4, AMPD2, INPP5F, EFNA1, MYL12A, PBXIP1, SORT1, TRAPPC3, ASXL2, FAM8A1, PLK3, EIF5A2, SERTM1, PAFAH1B1, STK10, ZNF789, DLC1,
IGSF3, JADE1, ITPRIP, AKAP5, MAN1C1, TNFAIP3, ZNF627, RMDN3, CREBBP, TAF6, CEP57, AIDA, NCOA1, APBB3, PRR14L, ZNF597, MBD2, ACP1, TMEM131L, KCNJ10, DESI2, AC124312.1, KIF5C, AL445685.3, PRKAR1A,
NETO2, STRADB, PFKP, XBP1, TMEM167A, ZSCAN25, LAMTOR5, LIX1L, BICD2, TMEM256-PLSCR3, PEG10, KLHL28, GOLGB1, SETD7, APPBP2, SOD2, ARSJ, ASPH, SFXN5, C19orf12, PURA, ZNF724, FJX1, ALG6, MIER2,
ATE1, RMND1, LTBP2, CD2AP, CDCA7, UHMK1, ZNF805, CAAP1, EYA4, ZC3H7B, CAPN2, IGFBP7, EEA1, RUFY2, MIER3, INHBA, MFSD8, SNX16, BBX, TBC1D24, ARHGAP35, CSDE1, CELSR3, PHF1, TRIM37,
FNBP4, MAPRE1, TSKU, UBE4A, TXNDC5, PXYLP1, ANXA2, SSR1, SLC48A1, SH2B3, C5orf22, PHF6, SH3BGRL2, ZXDA, ADAM9, CDT1, ZNF354B, EIF2AK2, LCP1, NKTR, ZMYND8, TSR1, FAF2, MTHFD2, CEP170,
FRMD6, RPS10-NUDT3, SAMD9L, DDX20, HELZ, SLC2A3, MIGA1, NPTX1, NCOA3, SERPING1, SNX11, MFN2, NFIA, CCDC137, QNG1, RHOU, BICC1, MAP3K9, NRP2, BLNK, ANKRD52, ZNF554, EEF2K, FZD6, SOBP,
RHEBL1, NUSAP1, THSD4, IPO8, USP54, RAP2B, RMND5A, ELK4, SOX7, SMIM14, PELO, CETN3, RBM38, HSPB6, CDC40, FMR1, EFR3A, VCL, ATF5, NCAPD2, NCOA7, RALA, CDK2AP1, CAPRIN1, ATAD2B,
MPZL2, DPH1, MRE11, OGA, CARHSP1, TPM1, DDOST, ENTPD7, HIP1R, LCOR, LRPAP1, ZNF239, SLC46A3, ADAM19, ATG14, NR4A2, MXI1, RGL1, MOSPD2, CTNND1, RAN, ENO1, ANKS1A, MGRN1, SERPINE1,
MYO9A, WDFY3, GLCE, KLHL8, CCSER2, MYNN, CSGALNACT1, PLSCR3, KIF1B, UGCG, PAFAH1B2, KIAA1191, ERH, AKT3, ITGA2, KCMF1, PKIA, KDELR2, MAK16, FCHO2, APOOL, TGIF2, XRN1, KLF11, MIMS1,
NEDD9, ZFAND3, GCA, SACS, ELMO1, GPR63, CAPN7, POLR3K, VAV3, COA5, NAPA, ENPP5, PKNOX1, ACD, IQCK, TRIM33, UBC, DDX5, TMEM127, SCYL2, DAB2, NXF1, MINDY2, CRTC2, MSI2,
CACNA2D1, IPO5, ANKRD17, MCM3, UBTF, TES, MSL1, SLC6A8, MEF2D, CDC50A, UBQLN1, CREB1, CKAP4, USP34, TVP23C, POU2F1, CAV2, MYLIP, EML1, CNOT12, ENTPD4, MAP7, DHCR24, LRCH1, PDE3B,
BMP2K, ZNF12, DERL2, SRSF6, ERBIN, CCS, SLC23A2, FYCO1, CLDN12, NFE2L2, BOD1L1, PPT1, ARFGEF3, STOM, BBIP1, CPSF2, MAML2, FBN1, TNRC6B, BNIP2, DENND5B, CD200R1, CAMLG, ETF1, EMSY,
GORASP2, TRPS1, LRRC58, AC093884.1, RAB22A, RNF6, LATS2, ABCE1, ZNF697, PDLIM5, NDFIP2, PPP1R26, SLITRK5, TSHZ3, IPO7, SNAP23, SIK1, LARP1B, CPEB2, SLC9A6, EIF4H, FOXQ1, BNC2, MAP3K7, MED23,
CD59, SERP1, MEAK7, PAK6, SLC33A1, GNAQ, STC2, IRS4, ZNF468, CCNG2, POGLUT1, CTDSPL2, TFAM, DPY19L1, ADARB1, AL139300.1, SNAPC3, LIN7B, SLC12A7, COL1A2, ENC1, RASGRF2, GEMIN4, LMBR1, MME,
PKN2, PPP2R2A, NUFIP2, RAD17, PHACTR4, CPOX, SCAMP5, PPP6C, RAB21, ICMT, ACTR1A, AGO2, MBTPS2, MARCHF6, EPHA4, TBC1D20, CTDSPL, PPP2R3A, CMKLR1, E2F3, GINS4, AP5M1, DCK, SAMD8, STMN1,
STK17B, PCDHA4, SDC1, AP5B1, PDPN, LIPT1, CARNMT1, PALLD, DUSP4, HNRNPL, SHOC2, GALNT4, MAP3K12, NT5E, SUMF1, PHLDB2, RAB11FIP5, RRAS2, GOLGA1, ORAI1, SMG1, URGCP, ZZZ3, LASP1, TMEM168,
TCF7L1, MAPK8, PPP1R15B, TBCEL, GRB2, PBRM1, BRWD1, HYCC1, CNOT7, BNIP3L, NEBL, S100A16, HCLS1, RAB23, CRY2, ZNF483, VMA12, UBR5, ANAPC11, P2RX4, MBTPS1, PRDM2, HDAC3, SARAF, LHFPL6,
ZNF695, MZT1, PVR, CNR1, NKX3-1, ING3, FGA, LRIG1, PHLPP2, WNK1, BMP6, GNS, FBXL5, LRP8, ADIPOR2, AP4S1, SEC23IP, RAD1, ATF6, AGRN, RFK, HIF1AN, RFC3, LBH, MAF,
CFL2, DNAJC10, EEF1G, CDK6, ZNF337, TPM4, CENPF, TMEM242, BCL9L, REEP3, ZNF2, ZNF512B, GPR176, NUP43, PTPRN2, CGA, PAG1, FOXD1, NDEL1, RBM20, ZNF681, HMBOX1, LITAF, SEPTIN7, MPDZ,
BLOC1S5-TXNDC5, IGF2BP1, SLC24A3, TJP1, OCRL, LRRC57, MID1, GATA3, KPNA3, GK5, XRCC6, ABCA1, EFNA3, DEK, MAP3K20, YWHAB, FOXP1, TOR2A, LSS, HBP1, IRF4, KLF9, RAB10, RAPGEF2, LRP2,
FAM53B, ARNT2, TCF7L2, TLCD3A, RBPMS, RRN3, SLC25A27, ATP6V1D, SHE, CUL1, PIGY, GOLM1, PMAIP1, FMNL3, PLCXD3, GPAM, SLC30A7, SLC39A6, GINS1, PDRG1, FHIP2A, ETNK1, MKRN1, GMDS, CDC42BPB,
RYBP, UPF3B, TSLIG2, ZMYND11, MLLT11, ELOA, NFAT5, MTF1, CERS6, CCDC186, PSMG2, REEP5, SPART, TP53INP1, TAOK3, SCARB2, PTP4A1, MN1, TRIM8, PREX1, KDM5A, STYX, FN3KRP, GOSR2, VDAC1,
G3BP1, TNFSF11, ZIC5, RB1CC1, EPAS1, KLHDC10, ITGB1, GMFB, JRKL, GATAD1, APEX2, TRAM2, ADGRF5, TNS3, ZFP1, ITM2C, KLHL23, ERBB3, ANKFY1, DCUN1D4, TGFBR2, UBQLN4, CHD4, RPA2, RNF19A,
VGLL3, ARCN1, BFAR, ABL1, TMEM255A, PEAK1, YTHDC1, CALU, UBE3A, RBL2, STT3B, ATG2A, ITPRID2, POGLUT3, YOD1, ATP13A3, CPEB4, PRNP, COIL, KLF10, SH3D19, IREB2, DBT, SNX8, IFNAR2,
CITED2, SLC35F5, FLRT2, ESYT1, ATXN1, H6PD, CEP97, NFE2L1, TXN, SKIL, MRPS16, UTRN, CLUH, KIF3C, KRT10, CNOT9, PTPRT, ACAP2, HACD3, NBEAL2, ZBTB18, CBX5, CLIC4, SLC30A10, SMOC2,
KPNA1, ADI1, ACVRL1, NEDD4, SCAMP1, HABP4, CCDC88A, PPP6R3, HYCC2, RECK, PANK1, DUSP16, DAPK3, CMTM6, GTPBP10, FECH, CGNL1, ZNF714, USP32, SRFBP1, CCT2, AEBP2, ANKRD9, KLHL24, CAMSAP2,
CDC42SE2, TGFBR1, CCND2, TGFBR3, USP3, FSTL1, ZBTB41, COX7A2L, CTSA, PPP1R12A, GNPTAB, AKTIP, FKTN, TMEM185B, N4BP2, MORF4L1, ST3GAL2, ZNF18, BAHD1, FIGNL1, RAB31, LIN28B, COQ2, BCOR, TBX19,
AGO1, LBR, DMTF1, RHOT1, TBL1XR1, NEMP1, CDC27, INTS6, NKIRAS1, SMOC1, RHOC, HMOX1, STX16-NPEPL1, CALD1, CHMP3, SLC9A2, CCPG1, CSTF2T, BCLAF1, PABPC4L, AC087721.2, KLHL12, JAK1, SETD5, TTL,
KIF23, PCYOX1L, AP2B1, ZNF282, AC118553.2, BCAS2, CCDC6, DYNLT1, OXR1, C11orf71, PLAG1, POLD3, GOLM2, UTP11, EPS15L1, SF3A1, SH3GLB1, FYRD1, CXCL6, SYNE2, SNRK, DDX21, ARHGEF11, DDHD1, SLC7A5,
RGS4, RBM15B, BTBD3, TMED5, FUCA2, TLE4, NIBAN1, ARHGEF18, GAK, TPM3, PANK3, ZMIZ1, SMAD2, MAP3K14, CERS2, ATP1B1, PHYHIPL, ATP6V0E1, PXDN, ZBTB33, AKIRIN1, HIPK1, EREG, KCTD12, RIT1,
VPS29, SOS1, LHX4, TMCC1, SSH2, LYSMD3, JCAD, OSBPL11, MAP1LC3B, TIMP3, FAT4, HNRNPUL2, TIMM10, AFF1, INSIG2, SLC45A4, AC244197.3, GCNT4, IQGAP1, INO80D, SPRY4, TNFRSF21, EPHB4, PTPN2, SYBU,
ADGRL2, WIPF2, DNMT3B, IQSEC1, TMPO, SEMA7A, PITPNA, P4HA3, BMP2, FAM13A, FBXW2, TNRC6C, ANGEL2, NR3C1, LMNB1, CRK, PCDHA3, PPP3CB, CEBPZOS, NPTN, TEK, RNF38, IL1RAP, TAOK2, UBE2D1,
PRKAR2B, ZNF587, BAG1, TADA2B, FZD5, ATG101, SPTY2D1, RPIA, NHLRC3, DNASE2, OSBP, GNB5, LDLRAD4, NAV2, RNF217, SRPK1, ZNF622, BCL10, PUDP, SGK3, MAPK8IP2, ELAVL2, CREBL2, NHSL3, AVL9,
TMEM123, S100A4, DDX3X, EFNB2, STRN, PHF23, SHANK2, CIRBP, C18orf32, CARD8, MYCN, POC1B-GALNT4, ARHGAP1, OSBP2, SCML1, PARD6B, CREB5, AP1G1, MLLT1, CAMTA2, FEZ2, POLE3, RNF34, PROSER3, RBBP9,
MINK1, NPY1R, RHOF, AP002990.1, RNF24, BPNT2, APCDD1, SLC22A23, SLC31A1, ZNF148, CNOT6, VEZF1, NEK6, ISCU, USP24, THUMPD1, INTS5, PSME3, SMARCD2, SRD5A1, YAF2, TNRC6A, ANKRD12, ETS1, RPH3A,
RRM2, CDH1, CEP164, ACVR2B, SCD, JARID2, AHCYL2, SPTAN1, VCPKMT, RNF4, CHD2, AC015813.2, WAC, EIF4A2, HEATR5A, OTUD3, PPP1R3B, POLR3G, CENPQ, ZXDB, DNAJC27, GRIN2A, NEDD4L, NACC2, DHX33,
ZDHHC9, DYNLRB1, NAGK, MASTL, SERINC1, RASD1, KMT2C, PNKD, RC3H1, SOCS7, DEF8, USP33, JPT1, KHNYN
